positive regulation of Notch signaling pathway
Canis lupus familiaris, Gene Ontology annotations

Any process that activates or increases the frequency, rate or extent of the Notch signaling pathway.

Identifier: GO:0045747
Synonyms: positive regulation of N signaling pathway; positive regulation of N signalling pathway; positive regulation of Notch signalling pathway; up regulation of Notch signaling pathway; up-regulation of Notch signaling pathway; upregulation of Notch signaling pathway
Parent terms: is a regulation of Notch signaling pathway; is a positive regulation of signal transduction
Regulates: positively regulates Notch signaling pathway
Aspect: biological process
Evidence codes: IBA biological aspect of ancestor; IEA electronic annotation

Genes annotated directly (3):
- ENHO (energy homeostasis associated): involved in, IBA; IEA
- POGLUT1 (protein O-glucosyltransferase 1): involved in, IBA; IEA
- RMP64 (ribonuclease MRP subunit p64): involved in, IBA; IEA

Genes annotated directly: involved in, IEA (15):
- ITGB1BP1 (integrin subunit beta 1 binding protein 1)
- JAG2 (jagged canonical Notch ligand 2)
- AAK1 (AP2 associated kinase 1)
- ZMIZ1 (zinc finger MIZ-type containing 1)
- PDCD10 (programmed cell death 10)
- YAP1 (Yes1 associated transcriptional regulator)
- JAG1 (jagged canonical Notch ligand 1)
- HES5 (hes family bHLH transcription factor 5)
- TGFB2 (transforming growth factor beta 2)
- RHBDF2 (rhomboid 5 homolog 2)
- MESP1 (mesoderm posterior bHLH transcription factor 1)
- WNT1 (Wnt family member 1)
- TP63 (tumor protein p63)
- DLL4 (delta like canonical Notch ligand 4)
- GATA5 (GATA binding protein 5)

Genes annotated directly: involved in, IBA (4):
- BMP2K (BMP2 inducible kinase)
- MRPL4 (mitochondrial ribosomal protein L4)
- TM2D1 (TM2 domain containing 1)
- TM2D2 (TM2 domain containing 2)
